# Macrophage, Pancreas, Pancreatic tumor

Organism: Mus musculus
Source: CellMarker 2.0
Tissue: Pancreas
Condition: Pancreatic tumor

Marker genes (3):
- Itgam (integrin alpha M): experiment (PMID 33158848)
- Adgre1 (adhesion G protein-coupled receptor E1): reported as F4/80; experiment (PMID 33158848)
- Ptprc (protein tyrosine phosphatase receptor type C): experiment (PMID 33158848)

Cell Ontology: CL:0000235
Papers: Epigenetic and Transcriptional Control of the Epidermal Growth Factor Receptor Regulates the Tumor Immune Microenvironment in Pancreatic Cancer. Cancer discovery 2020 (PMID 33158848)
